# hypervalinemia and hyperleucine-isoleucinemia

Organism: Saccharomyces cerevisiae S288C
Source: Alliance of Genome Resources disease annotations
Evidence codes: IEA electronic annotation

An amino acid metabolic characterized by highly elevated plasma valine and leucine concentrations that has material basis in compound heterozygous mutation in the BCAT2 gene on chromosome 19q13.

Associated genes (2):
- BAT1 (branched-chain-amino-acid transaminase BAT1): implicated via orthology, IEA based on BCAT2 (Hsa)
- BAT2 (branched-chain-amino-acid transaminase BAT2): implicated via orthology, IEA based on BCAT2 (Hsa)

Identifier: DOID:0060950
Synonyms: BCAT2-RELATED CONDITION; branched-chain aminotransferase 2 deficiency; BRANCHED-CHAIN AMINOTRANSFERASE DEFICIENCY; HVLI
Parent terms: is a autosomal recessive disease; is a Valinemia
